Gene set: PMC9541210-Table1.XLS-Front Pharm 974216-Sup-Table 1-Supplementary Table 1 Genes Differentially Expressed DEGs Identified In HGG OGD R Vs OGD R FGFR1
Species: Homo sapiens
Database: Enrichr library Rummagene kinases
Study: PMC9541210
Set type: gene sets mined from supplementary tables of open-access papers
Resource: https://rummagene.com/

Genes (175):
AARS1, ACIN1, ADAMTS1, ADCY9, ADM, AHNAK, AHNAK2, AMIGO2, ARHGEF2, ATF7IP, ATP2B1, ATXN2, BACH1, BCLAF1, CALR, CBS, CBX3, CCN1, CCN2, CCNL1, CDC25B, CDC34, CDC42EP4, CENPF, CEP20,
CHTOP, CITED2, COASY, CPNE7, CSF2, CTIF, CYP4V2, DDIT3, DDIT4, DDX17, DDX3X, DDX5, DNAJC3, EDN1, EEF1A1, EEF1A1P5, EEF2K, EIF5, ERBB2, EVC, EWSR1, FAM120B, FAM156A, FAM156B, FGF5,
FLII, FMN1, FUS, GCC1, GDA, GMPR2, GPHRA, GPHRB, HJURP, HM13, HMGCS1, HOXB2, HPCAL1, HRAS, HSPA8, IBA57, IFI27, IFI27L1, IFI27L2, IGFBP5, IL36B, IL6, INCENP, INTS3, IRS2,
JUN, KIAA0930, LDLR, LIF, LMNA, LMNB2, MAP1B, MARS1, MAZ, MBD1, MDM4, MKNK2, MMP3, MRM1, MSMO1, MYBL2, MYLK, NDUFA8, NECTIN1, NENF, NFKBIA, NFKBID, NFKBIZ, NHSL3, NKTR,
NMRAL1, NOMO1, NOMO2, NOMO3, NR1D1, NUCLEOLIN, PARN, PDIA3, PDK1, PHLDA1, PIM3, PIP5K1C, PISD, PLEC, PLIN2, PLK2, PODXL, PPIC, PRR14L, PTPRB, RABGGTB, RASGEF1B, RBBP6, RBMS3, RESF1,
RIN2, RSRC2, RSRP1, SERPINE1, SFPQ, SLC20A2, SLC25A24, SLC35A4, SLC38A2, SLCO4A1, SMAD7, SMG5, SMOX, SOCS3, SQSTM1, SREK1, SRSF10, SRSF6, STARD4, STK40, SYNRG, TAGLN, THAP2, THOP1, TLN1,
TMEM97, TNFAIP1, TNFAIP3, TNFSF15, TNRC18, TOMM20, TOP2A, TPM1, TPM4, TPX2, TRIB1, TUBA1A, TUBA1B, TUBA4A, TUBB4B, TXNIP, UBC, UBXN4, UCK1, UTP4, VMP1, ZC3H12A, ZFC3H1, ZFP36L1, ZNF248
